Structure: antennal lobe medial commissural pioneer interneuron
Species: Drosophila melanogaster
Database: Alliance of Genome Resources curated wild-type expression
Description: Antennal lobe commissural pioneer interneuron (cPIN) that forms dendrites in a relatively medial region of the antennal lobe (Kaur et al., 2019). It begins to form a commissure at a later time point than the lateral CPINs and this commissure remains distinct from that of the lateral cPINs (Kaur et al., 2019).
Identifier: FBbt:00052565
Synonyms: antennal lobe medial cPIN
Parent terms: is a antennal lobe commissural pioneer interneuron

Genes expressed here (1):
- Octbeta1R (Octopamine beta1 receptor): (P-stage, in situ reporter) PMID:31681838
